Organism: Homo sapiens
Source: miEAA, miRTarBase mature

microRNAs (1):
hsa-miR-92a-3p

microRNA set: RIOK1
